Disease: omodysplasia 1
Species: Homo sapiens
Database: Rat Genome Database disease ontology annotations
Description: An omodysplasia that is characterized by severe congenital micromelia with shortening and distal tapering of the humeri and femora to give a club-like appearance and that has material basis in homozygous or compound heterozygous mutation in the GPC6 gene on chromosome 13q32.
Identifier: DOID:0080844
Synonyms: Congenital Micromelic Dysplasia with Dislocation of Radius; GPC6-RELATED CONDITION; Micromelic dysplasia dislocation of radius; OMOD1; omodysplasia (Maroteaux); omodysplasia, autosomal recessive
Parent terms: is a autosomal recessive disease; is a omodysplasia
Evidence codes: EXP inferred from experiment; IAGP association of genotype and phenotype

Genes annotated directly (1):
- GPC6 (glypican 6): EXP from CTD PMID:19481194; IAGP from ClinVar; IAGP from OMIM; 2 more
